# Alport syndrome 3A

Organism: Xenopus tropicalis
Source: Alliance of Genome Resources disease annotations
Evidence codes: IEA electronic annotation

An Alport syndrome that has material basis in heterozygous mutation in the COL4A3 gene.

Associated genes (1):
- myh9 (myosin heavy chain 9): implicated via orthology, IEA based on MYH9 (Hsa)

Identifier: DOID:0110032
Synonyms: ALPORT SYNDROME, AUTOSOMAL-DOMINANT; ATS3A; AUTOSOMAL DOMINANT ALPORT SYNDROME; autosomal dominant Alport syndrome 3A; renal failure, and sensorineural hearing loss
Parent terms: is a autosomal dominant disease; is a Alport syndrome
